Organism: Gallus gallus
Source: Gene Ontology annotations
Aspect: biological process
Evidence codes: IBA biological aspect of ancestor; IEA electronic annotation; ISS sequence or structural similarity

Genes annotated directly (3):
- CACNA1C (calcium voltage-gated channel subunit alpha1 C): involved in, ISS
- CASQ2 (calsequestrin 2): involved in, IBA; IEA
- FKBP1A (FK506 binding protein 1A): involved in, IBA

Genes annotated directly: involved in, IEA (6):
ANK2 CALM1 CLIC2 DMD GSTO2 RYR2

GO term: regulation of cardiac muscle contraction by regulation of the release of sequestered calcium ion
Any process that modulates the frequency, rate or extent of cardiac muscle contraction via the regulation of the release of sequestered calcium ion by sarcoplasmic reticulum into cytosol. The sarcoplasmic reticulum is the endoplasmic reticulum of striated muscle, specialised for the sequestration of calcium ions that are released upon receipt of a signal relayed by the T tubules from the neuromuscular junction.
Identifier: GO:0010881
Parent terms: is a regulation of release of sequestered calcium ion into cytosol by sarcoplasmic reticulum; is a regulation of cardiac muscle contraction by calcium ion signaling
